Organism: Drosophila melanogaster
Source: FlyBase gene groups

Members (1):
- r (rudimentary)

Gene group: Aspartate carbamoyltransferases (DCMT)
Identifier: FBgg0001198
Parent terms: subgroup of One-carbon group transferases (TFTC)
